Set: positive regulation of embryonic development (GO:0040019)
Species: Caenorhabditis elegans
Database: WormEnrichr library GO Biological Process GeneRIF
Set type: genes linked to the term through PubMed papers that mention both

Genes (26):
- cdc-25.1 (M-phase inducer phosphatase cdc-25.1)
- cdk-1 (Cyclin-dependent kinase 1)
- dapk-1 (Death-associated protein kinase dapk-1;non-specific serine/threonine protein kinase)
- egg-4 (Inactive protein-tyrosine phosphatase egg-4)
- egg-5 (Inactive protein-tyrosine phosphatase egg-5)
- egl-17 (uncharacterized protein)
- elt-2 (Transcription factor elt-2)
- elt-6 (Transcription factor elt-6)
- elt-7 (Transcription factor elt-7)
- eps-8 (SAM domain-containing protein;SH3 domain-containing protein)
- hlh-1 (Myoblast determination protein 1 homolog)
- let-23 (Receptor tyrosine-protein kinase let-23;receptor protein-tyrosine kinase)
- lin-26 (Transcription factor lin-26)
- lin-39 (Homeobox protein lin-39)
- mbk-2 (Dual specificity tyrosine-phosphorylation-regulated kinase mbk-2)
- med-1 (GATA-type domain-containing protein)
- med-2 (GATA-type domain-containing protein)
- pal-1 (Homeobox protein pal-1)
- pinn-1 (Peptidyl-prolyl cis-trans isomerase)
- pph-6 (Serine/threonine-protein phosphatase 6 catalytic subunit)
- sem-4 (Spalt-like protein sem-4)
- sep-1 (Separin homolog sep-1)
- sydn-1 (Synaptic defective enhancer 1)
- tbx-2 (T-box protein 2)
- vab-3 (Paired box protein 6 homolog)
- zif-1 (Zinc finger-interacting factor 1)
